# autosomal dominant distal hereditary motor neuronopathy 9

Organism: Rattus norvegicus
Source: Rat Genome Database disease ontology annotations
Evidence codes: ISO sequence orthology

An autosomal domiant distal hereditary motor neuronopathy that is characterized by juvenile onset of slowly progressive distal muscle weakness and atrophy affecting both the lower and upper limbs that has material basis in heterozygous mutation in the WARS gene on 14q32.2.

Genes annotated directly (1):
- Wars1 (tryptophanyl-tRNA synthetase 1): ISO from OMIM; ISO from ClinVar PMID:25741868

Identifier: DOID:0111212
Synonyms: DHMN9; distal hereditary motor neuronopathy type 9; distal hereditary motor neuronopathy type IX; distal hereditary motor neuropathy type IX; HMN9; HMND9
Parent terms: is a autosomal dominant distal hereditary motor neuronopathy
